# ZNF562 (zinc finger protein 562)

Organism: Homo sapiens
Source: ChEA3 tissue library, endocrine glands
Content: genes co-expressed with the factor in samples of this tissue

Co-expressed genes (300):
RBM28, IRGQ, ZNF93, PEAK1, XRCC2, MAGEA6, CYB5R5, CYP3A5, ZNF417, ZNF808, PIAS2, AKAP9, ZNF442, RLIM, L2HGDH, RP11-160A9.3, SPAG9, ZNF460, ARHGAP5, RPAP2, ZNF440, FAM241A, TYRO3P, ZNF529, ZNF121,
TRABD2A, REV3L, CEP152, NPAT, RALGAPA1P1, ARHGEF10, RP4-814D15.1, ARIH1, MKLN1, USP37, CTDSPL2, PHB1P12, ATP7A, RPS6KA5, ZNF805, ADAMTSL3, KLHL11, RBM15, MAGEC2, CRYZP1, ZNF264, RP11-272L13.4, SMG1P3, RP11-665C16.1, RAD17P2,
CTB-152G17.5, RP11-1070B7.3, ZNF451, SMG1, STARD9, HAUS2, MAGEA12, CHD1, RP11-536C10.3, DHX8, RP11-225N10.3, CTD-2017C7.3, RP11-109N23.5, ZNF441, GARRE1, PEX13, POLR2J2, STRN3, MTND4P32, RP11-406H23.5, PGM5P2, RP11-173G21.1, MIPOL1, KLRD1, ADAM20,
PDE12, SUCLA2P2, MAGEA1, RP11-346C16.1, STRIP2, AC011242.5, MAGEA3, AC002429.5, NCR3LG1, MYH13, RP11-393I2.2, ZBTB11, CTBP2P8, ZNF587, WDR17, RP11-950K24.2, CTD-2540L5.9, RBL1, MORC4, PDHA1P1, CXADR, SFT2D2, MTCYBP32, FAM111B, ASB3,
PTP4A1P3, SENP5, RP11-144H23.2, RP11-30H9.1, KRTAP19-1, GPNMB, KIAA1328, MAPK6P3, VMA21, SRPK2, RP11-235P11.1, SAR1A, ZNF44, BLOC1S6, RP1-224A6.8, PAGE5, DYRK3, PCDH9, PTAR1, ZNF493, EYA3, PPP1R12A, MTND5P26, BRWD1, TVP23CP1,
DSCR4, MAGEA2B, LIN7C, MAGEA2, CTD-2522E6.4, RP11-239C9.1, NUFIP2, DDX18P1, CFAP54, AC073091.2, SOCS4, PLCG2, RP11-114M5.1, HNRNPA1P29, HYCC2, RP1-168P16.3, NOCT, RP3-407E4.4, GCNT1P2, DDX6, EPPIN, TET1P1, GAPVD1, ZNF292, AHR,
BAG4, RAB8B, CRLF3, RP11-1070B7.2, RP11-272L13.2, RP11-959I15.1, KRT18P54, TAS2R18P, NEDD4, PGAP1, MTCO2P19, AFG2A, INSYN2A, MTATP6P19, FHIP1A, TPMTP2, HERC4, ZNF680P1, SLC43A2, WDR62, NUP58, ZNF844, MAGEA9B, UBN2, POLR3A,
RP11-63K6.1, RPL23AP30, AC018463.4, FAM228B, GPR3, ZNF433, WEE1, MMP16, RP11-812I20.2, HMGB1P14, ZNF101, GREB1L, RIMBP3C, RP11-18B3.2, AC002075.3, TMEM45A, H1-4, CSAG1, MAGEA10, PAGE2, HNRNPA1P68, PCSK1, CBL, RASAL2, NOTCH2NLA,
RBMS3, MRPS18BP2, SPTY2D1, CD70, RP11-74D7.1, ZNF557, OTOGL, CBX5P1, RP11-508N12.3, RP11-90P5.1, GNAT3, LIN54, HELLS, ASTN2, SLC39A14, SLC19A2, ZNF644, TBC1D8B, KRT18P57, RP11-123C21.3, EPHA5, ZNF695, LBP, SMAD2, OR52E5,
HRK, AMD1, MARK2P8, DUTP2, RP1-106C24.1, RRAGD, MCM10, MTCO3P19, GCNT7, SEPTIN7P6, ZNF35, TMPPE, E2F2, POLHP1, H4C14, CYSLTR1, CFAP69, KYNU, PWWP2A, RPL31P58, RP11-757C15.4, ZNF791, RP11-93M12.1, RP11-447G11.1, CPD,
RASEF, RPL21P121, HIF1A, BRAF, H2AC15, RP11-330M2.4, ORC4, TRPC4, CTD-2560C21.1, CFHR3, AGO3, ISL2, TMEM14EP, REL, COX6A1P2, RP11-59H7.1, PPM1D, LCORL, ZSCAN22, SMG1P1, TAS2R50, RP11-75A9.3, AC008072.1, RP5-966M1.4, POLK,
RYKP1, ZNF468, SBNO1, ZNF887P, PLLP, NDUFA8P1, ZC3HAV1, H2AC16, ZNF627, PTGS2, BDP1, SMCHD1, RP11-767N6.2, C4orf36, SGO1P1, ARRDC3, OR52E4, OR52E6, HMGB3P14, ZNF675, RP11-589M4.4, AC138623.1, POLR3D, ADAM17, SHOX2
